# GO0030330 dna damage response signal transduction by p53 class mediator

Organism: Rattus norvegicus
Source: miEAA, miRWalk GO mature

microRNAs (5):
- rno-miR-30b-5p
- rno-miR-30a-5p
- rno-miR-30e-5p
- rno-miR-30d-5p
- rno-miR-30c-5p
